# TIGD7 (tigger transposable element derived 7)

Organism: Homo sapiens
Source: ChEA3 tissue library, prostate
Content: genes co-expressed with the factor in samples of this tissue

Co-expressed genes (300):
TAF9B, VAMP7, UBFD1, ST13, CCDC47, EPB41L4B, UFL1, C9orf43, SMIM10L1, RAB39B, SEC23B, FECH, DLG3, HNRNPA1P16, ZNF770, FRG1BP, SAXO6, MORF4L2, SLC25A14, MAOA, HNRNPH2, HDHD2, ARL1, OSBP, BROX,
NECAP1, MBTPS2, RP11-835E18.4, ETFRF1, POLR3F, ERI2, MIMS2, ATP7A, GPRASP2, UBQLN2, RFXAP, NAP1L2, CAPRIN1, JADE3, GTF2H2C, KDM6A, PRKD1, FAN1, C5orf24, DDX6, PEX12, C5orf15, CYP2C18, PDHX, TRUB1,
PSMD10, PIH1D2, ZNF658B, DCTN4, SPIN3, CLCN3, CPNE3, FAM199X, APH1B, MBLAC2, UQCC6, OXCT1, STRBP, UPRT, RHOT1, TAF7, AIDA, PAICS, ZIK1, EIF1AX, ZBTB33, CAAP1, HACD3, RMND5A, RRM2B,
RPAP3, PHF6, HTR2C, VBP1, KBTBD3, TMED2, GZF1, BX255923.2, RRN3, GTF2H2, ZNF287, PRELID3B, ZNF582, GHITM, THNSL1, ITPRID2, SMARCE1, ERLIN2, CYP2C19, GABRB3, FANCF, LIMCH1, MRPS35, ABHD10, C16orf96,
BARD1, YY2, DIRAS1, BDP1, PMS2, SELENOI, SPIN4, SRR, CREBL2, NIPSNAP3A, NALF2, NCAM2, HSF2, HTATSF1, ATP6V1A, PRRC1, TTC3P1, NARS1, EDA, MAGEE1, MACIR, GTPBP10, SVIP, CBX3P2, RPL6,
TRMT10A, UBE3A, CUL4B, ARMCX5, FOLH1, SSB, PRRG1, FBXL17, ARMCX3, GTF2A1, RP11-849F2.7, NONO, RPS3AP2, FAM218A, ZNF664, MAGT1, ATG4A, STEAP1, SAMD15, CUL5, RCN2, GLOD5, ARL3, EXOC3L1, SMN2,
RBBP9, TTC41P, C11orf71, MOAP1, GSPT1, MRFAP1, ZBTB14, GRSF1, HOXC6, SRP14, SERF1B, UQCRC2, ZBTB26, FAR1, RBM3, RP11-350J20.9, BBS10, WASF3, TCEAL8, JPT2, TP53TG3F, PLCB4, RPL23, UBE4A, TMEM186,
GGCT, SS18L1, CAMKK1, RIOX2, GFM2, ACAT1, CBX8, EIF2S3, TFAM, AMZ2, MME, NETO1, WDR88, POLR2B, DHFR, CELF1, GOLGA1, EARS2, PIERCE1, ZNF132, IPO8, NADK2, GPAM, PPAT, PPP3CA,
TIGD2, CNDP2, NEK4, YWHAE, TSR2, ZBTB6, ZNF24, BEX2, UBE2N, TCAIM, HDAC2, C1GALT1C1, SSX2IP, LMAN1, CMTM4, YEATS4, VCF2, AMZ2P1, CYB5D2, FAM174A, FRG1GP, PUS3, LMBRD2, PEBP1, ZDHHC23,
BEX3, RP11-341B24.3, THAP10, PLPP6, KIF3B, CCT2, ENTREP2, INTS2, COPB1, HNRNPK, TCP1, PHYH, PLEKHB1, XIAP, TAPT1, MIS12, ZHX1, RCBTB1, G3BP2, RASSF3, FAM162A, MTNAP1, SEPTIN3, GTF2H2B, ENOPH1,
MAGEF1, RPL17, ZNF263, PQBP1, RP5-1028K7.3, POLR3B, SNX4, RAD23B, STRAP, LYRM1, RP11-677M14.5, DCUN1D1, LYPD8, RGS9BP, TRMT10C, STT3A, WSB2, GSPT2, RP11-266L9.4, MYRIP, EPRS1, HSPD1, HSD17B4, DENR, CMTR2,
NAA20, NUDT12, ZNF682, SOX8, PPFIA2, KBTBD7, TSPYL4, CYFIP2, UBE2V2, OLA1, PRDX6, MTND4P20, PRKAA1, SMU1, RNF34, FBXO28, ABCD1, SUCLG2, RBM18, PLGRKT, MATR3, PDIA3, IER3IP1, MIER3, VTA1
